Organism: Bos taurus
Source: Gene Ontology annotations
Aspect: biological process
Evidence codes: IEA electronic annotation

Genes annotated directly (3):
- ACVRL1 (activin A receptor like type 1): involved in, IEA
- BMPR2 (bone morphogenetic protein receptor type 2): involved in, IEA
- FOXF1 (forkhead box F1): involved in, IEA

Further genes annotated to more specific terms (6):
- CHRD (chordin)
- ENG (endoglin)
- NOTCH1 (notch receptor 1)
- PROX1 (prospero homeobox 1)
- SEMA3C (semaphorin 3C)
- TBX20 (T-box transcription factor 20)

GO term: venous blood vessel development
The progression of the venous blood vessel over time from its initial formation to the mature structure. Venous blood vessels carry blood back to the heart after the capillary bed.
Identifier: GO:0060841
Parent terms: is a blood vessel development
Child terms with annotated genes: pulmonary myocardium development (1); venous blood vessel morphogenesis (5)
